Organism: Homo sapiens
Source: ChEA3 tissue library, other lower GI
Content: genes co-expressed with the factor in samples of this tissue

Co-expressed genes (300):
ZC3HAV1, MAP3K5, ZEB1, PWWP3B, IL1R1, LEPROT, HIF1A, INPP4B, CD44, CD55, MAPK6, SYT14, RP11-718M20.5, ANKRD33B, EEA1, ATL3, SOAT1, NT5E, DLGAP1, SLC37A3, DYNLT3, SESTD1, PLCL1, P4HA1, TUT7,
GABRP, ELK4, HMGCR, ARID5B, MET, SLC7A2, SLC44A1, AMIGO2, PDGFRA, GRIA1, USP47, RIN2, GALNT13, MITF, CBLB, PPP2R1B, TC2N, EOGT, ITM2BP1, CATSPERB, TMEM165, URB1, TRAK2, PRTG, OSMR,
SYTL5, BTBD3, SLC15A4, ATP2B4, NIPAL2, LPIN1, RXFP1, STS, GRAMD1C, ID4, FAM110C, MCC, TLR4, AKAP13, NCOA3, ZBTB10, RP11-792A8.3, SHC4, C2CD4A, AASS, TRPC4, EIF4E3, MGST1, GNAI1, CLIP4,
CRISP3, LEPR, IL6ST, TMEM154, HGF, DCAF13P2, ATP2A2, SIK2, KCNG3, PERP, LRATD2, PXK, ATP6V1A, SLC33A1, CAPZA2, PIK3R1, SASH1, CTC-461H2.2, SPART, NLN, MTR, ANTXR2, MYOF, SLC9D1, HELZ,
TBCK, OR1L8, ERMP1, SERINC5, HSPE1P26, AVIL, FZD6, ZNF621, SETD7, NT5C2, SNTB2, S1PR3, ARHGAP21, RORA, TJP1, CAPRIN1, OSTM1, HAL, PRRG1, WDR19, RC3H2, STON1, RLIMP1, SEMA5A, IQGAP1,
DDI2, IDO1, NFIL3, SDHCP4, SLC38A2, BMAL1, TEAD1, KIFBP, REV3L, NID1, FNDC3A, PTPN14, RIMKLB, BCAT1, VGLL3, SNAI2, CSPG4P12, COX7A2P1, HNMT, CTD-2062A1.2, MOB1B, ITSN1, TRPM8, SERINC3, CDYL2,
CTNNAL1, FGF7, UBN2, RP11-745A24.1, RAB21, UBE2H, RSPRY1, ADAMTS5, SLC18A2, ERRFI1, RP11-1070A24.1, AC011242.5, RP11-1099M24.8, DIPK1A, VEGFC, SLC2A3P2, OSGIN2, LPAR1, TMEM39A, ZBTB21, DYRK3, KLF8, RUFY3, ARHGAP29, GBE1,
SPIRE1, ERO1A, VPS37A, HPSE, DCBLD1, SRPK2, ALDH1L2, TMED5, ARHGAP20, NPM1P11, IL15, RP11-507K12.1, PTPRM, SLC7A6, DNAJB9, IFNAR1, GRIA3, XBP1P1, MORF4L2, PDZD2, SGK1, NOX4, SLC2A10, MAP1LC3B, RP11-963H1.1,
ARNT, EPS8, MTCYBP14, FCF1P8, FICD, DEGS1, DKK1, NAPG, MCFD2, PTGS1, SETDB2, LSM3P4, MBD2, RP5-1142J19.2, KLRC1, NLGN4X, PRDM2, SLK, FABP7P2, SECISBP2L, AGPAT5, UBASH3B, XPOT, TXNIP, RPS20P31,
CEP44, GNPTAB, TLR3, MBNL2, LONRF2, FAM124A, NDEL1, PRDM8, TXNDC15, WT1, MTMR10, PID1, OR1H1P, RP11-296E7.1, SCGB2B2, ATP2C1, SPTLC3, DNAJC6, RBMS1, WWTR1, ASXL2, PCDHGA9, PRR16, VEZT, AIDA,
DEPTOR, B3GNT2, RIMKLBP2, PYGL, CRISP2, APPBP2, RPS26P49, PTPN12, HIVEP2, SIX4, USP53, RAPH1, PTPRR, MINDY2, NAA11, CYCSP24, IDE, TGFB2, MFHAS1, IKZF5, NAA50, CP, PLEKHH2, ERN1, TFPI,
SOX5, WDR72, HIPK3, SLC49A4, TTC39C, USP9YP21, PPP3CC, MAP4K5, CTBS, CHST11, MTMR7, NCK1, RP11-537E18.1, KLF9, SERPINB8, ZNF841, MTF1, AKAP19, ANKRD28, JAZF1, BCL6, HOXD10, NALF1, VPS41, ABCA1

Transcription factor: FOXO1 (forkhead box O1)
